Seizure, Febrile, Simple
Homo sapiens, DisGeNET, curated associations

UMLS: C0149886
Class: Disease or Syndrome

Associated genes (7):
- SCN1A (sodium voltage-gated channel alpha subunit 1): score 0.33; CTD; 3 papers
- GABRG2 (gamma-aminobutyric acid type A receptor subunit gamma2): score 0.31; CTD; 1 papers
- IMPA2 (inositol monophosphatase 2): score 0.30; CTD; 1 papers
- SCN1B (sodium voltage-gated channel beta subunit 1): score 0.30; CTD; 1 papers
- SCN2A (sodium voltage-gated channel alpha subunit 2): score 0.30; CTD; 1 papers
- ANO3 (anoctamin 3): score 0.30; CTD; 1 papers
- STX1B (syntaxin 1B): score 0.30; CTD; 1 papers
